CTNNB1-related neurodevelopmental disorder and/or vitreoretinopathy
Homo sapiens, GenCC gene-disease validity submissions

Identifier: MONDO:0100571

Genes (1):
- CTNNB1 (catenin beta 1): definitive (autosomal dominant, ClinGen) PMID:23033978 PMID:24614104
